Organism: Drosophila melanogaster
Source: FlyBase phenotype annotations (phenotypic class, or the anatomical structure affected)

Genes whose perturbation gives this phenotype (208):
- 2L0419: 2L0419<2L0419> (somatic clone) PMID:17603107
- 2L0445: 2L0445<2L0445> (somatic clone) PMID:17603107
- 2L0944: 2L0944<2L0944> (somatic clone) PMID:17603107
- 2L1360: 2L1360<2L1360> (somatic clone) PMID:17603107
- 2L1554: 2L1554<2L1554> (somatic clone) PMID:17603107
- 2L1629: 2L1629<2L1629> (somatic clone) PMID:17603107
- 2L1663: 2L1663<2L1663> (somatic clone) PMID:17603107
- 2L1668: 2L1668<2L1668> (somatic clone) PMID:17603107
- 2L1749: 2L1749<2L1749> (somatic clone) PMID:17603107
- 2L1923: 2L1923<2L1923> (somatic clone) PMID:17603107
- 2L2084: 2L2084<2L2084> (somatic clone) PMID:17603107
- 2L2218: 2L2218<2L2218> (somatic clone) PMID:17603107
- 2L2269: 2L2269<2L2269> (somatic clone) PMID:17603107
- 2L2416: 2L2416<2L2416> (somatic clone) PMID:17603107
- 2L2526: 2L2526<2L2526> (somatic clone) PMID:17603107
- 2L2572: 2L2572<2L2572> (somatic clone) PMID:17603107
- 2L2648: 2L2648<2L2648> (somatic clone) PMID:17603107
- 2L2806: 2L2806<2L2806> (somatic clone) PMID:17603107
- 2L2816: 2L2816<2L2816> (somatic clone) PMID:17603107
- 2L2853: 2L2853<2L2853> (somatic clone) PMID:17603107
- 2L2944: 2L2944<2L2944> (somatic clone) PMID:17603107
- 2L2953: 2L2953<2L2953> (somatic clone) PMID:17603107
- 2L3047: 2L3047<2L3047> (somatic clone) PMID:17603107
- 2L3120: 2L3120<2L3120> (somatic clone) PMID:17603107
- 2L3193: 2L3193<2L3193> (somatic clone) PMID:17603107
- 2L3244: 2L3244<2L3244> (somatic clone) PMID:17603107
- 2L3301: 2L3301<2L3301> (somatic clone) PMID:17603107
- 2L3311: 2L3311<2L3311> (somatic clone) PMID:17603107
- 2L3390: 2L3390<2L3390> (somatic clone) PMID:17603107
- 2L3393: 2L3393<2L3393> (somatic clone) PMID:17603107
- 2L3456: 2L3456<2L3456> (somatic clone) PMID:17603107
- 2L3500: 2L3500<2L3500> (somatic clone) PMID:17603107
- 2L3547: 2L3547<2L3547> (somatic clone) PMID:17603107
- 2L3569: 2L3569<2L3569> (somatic clone) PMID:17603107
- 2L3642: 2L3642<2L3642> (somatic clone) PMID:17603107
- 2L3651: 2L3651<2L3651> (somatic clone) PMID:17603107
- 2L3807: 2L3807<2L3807> (somatic clone) PMID:17603107
- 2L3908: 2L3908<2L3908> (somatic clone) PMID:17603107
- 2L3918: 2L3918<2L3918> (somatic clone) PMID:17603107
- 2L3937: 2L3937<2L3937> (somatic clone) PMID:17603107
- 2L3948: 2L3948<2L3948> (somatic clone) PMID:17603107
- 2L4081: 2L4081<2L4081> (somatic clone) PMID:17603107
- 2L4105: 2L4105<2L4105> (somatic clone) PMID:17603107
- 2L4117: 2L4117<2L4117> (somatic clone) PMID:17603107
- 2L4155: 2L4155<2L4155> (somatic clone) PMID:17603107
- 2L4332: 2L4332<2L4332> (somatic clone) PMID:17603107
- 2L4449: 2L4449<2L4449> (somatic clone) PMID:17603107
- 2L4508: 2L4508<2L4508> (somatic clone) PMID:17603107
- 2L4515: 2L4515<2L4515> (somatic clone) PMID:17603107
- 2L4744: 2L4744<2L4744> (somatic clone) PMID:17603107
- Alas: Alas<KG10015> (embryonic stage 17) PMID:22293958
- aop: aop<yan-1> PMID:1505027
- appaloosa: appaloosa<771> PMID:21750678
- Archease: Archease<dsj-169> PMID:21750678
- arm (armadillo): arm<2> (germline clone) PMID:11003840; arm<4> PMID:11003842; arm<8> PMID:11003842
- asthmatic: asthmatic<1530> PMID:21750678
- awd: awd<j2A4> PMID:20516215; awd<j2A4> PMID:17585895
- balloon: balloon<1448> PMID:21750678
- bark: bark<23H> PMID:25704509; bark<27L> PMID:25704509
- black-hole: black-hole<538> PMID:21750678
- blow: blow<2> (embryonic stage) PMID:29518377
- bnl: bnl<hs.PS> (heat sensitive) PMID:25258210; bnl<00857> PMID:8978613; bnl<PL00790> PMID:12802016; 3 more
- bor: bor<1520> PMID:21750678; bor<PC213> PMID:21750678
- bou: bou<GG01077> PMID:20570942
- bs (blistered): bs<03267> PMID:10535739; bs<Ebr292> PMID:14668390; bs<03267> (somatic clone) PMID:10535739
- btl: btl<LG18> PMID:8978613; btl<LG18> PMID:1325393; btl<6-81> PMID:9012491; 26 more
- btsz: btsz<J5-2> (embryonic stage) PMID:37992718
- bulgy: bulgy<636> PMID:21750678
- Ca-alpha1D: Ca-α1D<X10> PMID:9539432; Ca-α1D<X7> PMID:9539432
- carbuncle: carbuncle<804> PMID:21750678
- Catsup: Catsup<26> PMID:17585895
- CCT3: CCT3<512> PMID:21750678
- Cds: Cds<1375> PMID:21750678; Cds<613> PMID:21750678; Cds<1508> PMID:21750678; 1 more
- cincher: cincher<773> PMID:21750678
- colt: colt<P> PMID:9409834
- constricted: constricted<960> PMID:21750678
- conv: conv<k06507b> PMID:10887083
- cora: cora<14> (embryonic stage 17) PMID:22293958
- corset: corset<897> PMID:21750678
- crb: crb<GX24w-> PMID:23390593; crb<j1B5> (embryonic stage 17) PMID:21945316; crb<11A22> (embryonic stage 17) PMID:21945316
- creeper: creeper<153> PMID:21750678
- crok: crok<KG06053a> PMID:20570942
- csw: csw<lf> (germline clone, maternal effect) PMID:11014820
- curlicue: curlicue<1629> PMID:21750678
- CycA: CycA<C8LR1> PMID:24651658
- cystic-lumens: cystic-lumens<1243> PMID:21750678
- DAAM: DAAM<Ex68> PMID:16469972
- dark-matter: dark-matter<1417> PMID:21750678
- dor: dor<8> (embryonic stage) PMID:37992718
- dsb: dsb<unspecified> (embryonic stage) PMID:29518377; dsb<unspecified> (larval stage) PMID:29518377
- dsh: dsh<3> (germline clone) PMID:11003840
- EcR: EcR<M554fs> PMID:20093179
- ed: ed<unspecified> (germline clone, rescuable maternal effect) PMID:20730906; ed<F72> (germline clone, rescuable maternal effect) PMID:20730906
- emb: emb<unspecified> PMID:10924475
- emp (epithelial membrane protein): emp<e3d1> (embryonic stage) PMID:37706489
- Eogt: Eogt<Δ7.4> PMID:22158438
- esg: esg<G66> PMID:9012491
- etiolated: etiolated<1736> PMID:21750678; etiolated<1537> PMID:21750678
- for: for<s> PMID:10412985
- ftz-f1: ftz-f1<hs.PM> (heat sensitive) PMID:11060234
- GckIII: GckIII<wheezy-770> PMID:21750678
- glob1: glob1<KG06649> (first instar larval stage) PMID:26426154
- hh: hh<8> PMID:11290298
- Hph: Hph<784> PMID:21750678; Hph<1> PMID:20811646
- Hr78: Hr78<3> PMID:9604930; Hr78<1> PMID:9604930; Hr78<2> PMID:9604930
- ich: ich<206> PMID:21750678
- ivy: ivy<1781> PMID:21750678
- kkv: kkv<360> PMID:21750678; kkv<483> PMID:21750678; kkv<1705> PMID:21750678; 6 more
- knk (knickkopf): knk<ex59> PMID:10887083; knk<1348> PMID:21750678; knk<unspecified> PMID:16339194; 1 more
- kune: kune<C309> PMID:20407131
- L: L<93> PMID:17323106
- Lac: Lac<k11012b> PMID:10887083
- liquid-filled: liquid-filled<725> PMID:21750678
- littoral: littoral<762> PMID:21750678
- lmd: lmd<1> (embryonic stage) PMID:29518377
- loose-caboose: loose-caboose<AB56> PMID:21750678
- Mad (Mothers against dpp): Mad<12> PMID:10075933
- Mcr: Mcr<K103> PMID:24496626; Mcr<1> PMID:24496625; Mcr<K101> PMID:24496626; 5 more
- Membrin: Membrin<1524> PMID:21750678
- missing-parts: missing-parts<AG33> PMID:21750678
- mmy: mmy<H053> PMID:16277981; mmy<k13717b> PMID:10887083
- mol: mol<e02670> (germline clone) PMID:20567495
- Mtp: Mtp<2L3637> (somatic clone) PMID:17603107; Mtp<2L4501> (somatic clone) PMID:17603107
- N (Notch): N<55e11> PMID:9178258
- nej: nej<3> PMID:10075933
- nrv2: nrv2<k04223> PMID:10887083
- Nsf2: Nsf2<lotus-312> PMID:21750678
- obst-A: obst-A<663> PMID:22544743; obst-A<d03> PMID:22544743; obst-A<d02> PMID:22544743
- paltry: paltry<1803> PMID:21750678; paltry<1181> PMID:21750678
- panting: panting<1318> PMID:21750678; panting<1584> PMID:21750678
- pck: pck<G0012> PMID:20407131; pck<VE896> PMID:10887083; pck<EA97> PMID:10887083
- peb: peb<hnt-1> (posterior) PMID:10694415; peb<1142> PMID:10694415; peb<hnt-1> PMID:10694415; 1 more
- piddling: piddling<1834> PMID:21750678; piddling<1002> PMID:21750678
- pio: pio<unspecified> PMID:15657084; pio<17C> (embryonic stage) PMID:37872795; pio<11R> (embryonic stage) PMID:37872795; 1 more
- pita: pita<3> PMID:14704173
- ple: ple<2> PMID:17585895
- plx: plx<ΔF> PMID:8654926; plx<Δ180> PMID:8654926
- pnt: pnt<1313> PMID:21750678; pnt<198> PMID:21750678
- por (porcupine): por<PB16> (germline clone) PMID:11003840
- ptc: ptc<D130> PMID:24651658
- Pu: Pu<rAA17> PMID:17585895; Pu<Z22> PMID:17585895; Pu<K5-2> PMID:17585895
- put: put<135> PMID:9226445
- pyd: pyd<B12> PMID:21508316; pyd<PA14> PMID:21750678; pyd<AZ63> PMID:21750678
- rhea: rhea<13-8> PMID:21750678; rhea<15-39> PMID:21750678; rhea<14-69> PMID:21750678; 1 more
- rho: rho<PΔ5> PMID:10079360
- rib (ribbon): rib<1> PMID:9286684
- Rop (Ras opposite): Rop<G27> (embryonic stage) PMID:37992718
- rtv: rtv<11> PMID:15844167
- Sac1: Sac1<1472> PMID:21750678; Sac1<1490> PMID:21750678; Sac1<1757> PMID:21750678
- sad: sad<10D> PMID:20093179
- sas: sas<11>
- Sce: Sce<1> (germline clone)
- scrub: scrub<659> PMID:21750678
- Sec61alpha: Sec61α<1> PMID:20112345
- serp: serp<d03931> (embryonic stage 16) PMID:16431370; serp<e02821> PMID:25336738
- Set8: Set8<20> PMID:16816412
- sev: sev<S11.Tag:MYC> PMID:8918892
- sfl: sfl<03844> PMID:10433902; sfl<03844> (germline clone) PMID:10433902
- sgl: sgl<08310> PMID:10433902; sgl<08310> (germline clone) PMID:10433902
- shd: shd<2> PMID:20093179
- shg: shg<E17B> PMID:9012491; shg<2> PMID:9012491
- shi: shi<2> PMID:17585895; shi<1> (embryonic stage 17, temperature conditional) PMID:21945316; shi<2> (heat sensitive) PMID:20516215
- short-round: short-round<1695> PMID:21750678; short-round<1103> PMID:21750678
- sinu: sinu<nwu7> PMID:20407131; sinu<06524> PMID:10887083
- small-potatoes: small-potatoes<1694> PMID:21750678; small-potatoes<1166> PMID:21750678; small-potatoes<1113> PMID:21750678
- SPARC: SPARC<nm136> PMID:18445681
- spikes: spikes<735> PMID:21750678
- Spp: Spp<7> PMID:15716490; Spp<6> PMID:15716490; Spp<14> PMID:15716490; 1 more
- sr: sr<155> PMID:24651658
- Src42A: Src42A<18-2> PMID:10075855; Src42A<1.15> PMID:10075855; Src42A<k10108> PMID:20808771; 5 more
- stac: stac<3B20> (embryonic stage) PMID:37992718
- Stat92E: Stat92E<06346> (germline clone) PMID:11696329
- steeple: steeple<A187> PMID:21750678
- stertorous: stertorous<1321> PMID:21750678; stertorous<1290> PMID:21750678
- stumps: stumps<ems6> PMID:9778498; stumps<ems7> PMID:9778498; stumps<09904b> PMID:10224263; 2 more
- sty: sty<S88> PMID:10089881; sty<Δ5> PMID:16481357; sty<S73> PMID:10089881
- Syb: Syb<25-77> PMID:10535739; Syb<25-77> (embryonic stage) PMID:37992718; Syb<144> (embryonic stage) PMID:37992718; 1 more
- Syt1: Syt1<k05909> (embryonic stage) PMID:37992718; Syt1<N6> (embryonic stage) PMID:37992718; Syt1<T77> (embryonic stage) PMID:37992718
- Syx1A: Syx1A<Δ229> (embryonic stage) PMID:37992718
- Syx7: Syx7<brd1615> PMID:21750678
- Tango1: Tango1<2L3443> (somatic clone) PMID:17603107
- Tb: Tb<1>
- tbr: tbr<1>
- tgo (tango): tgo<1> PMID:9409674
- tiny-tubes: tiny-tubes<1309> PMID:21750678; tiny-tubes<630> PMID:21750678
- tkv: tkv<8> PMID:9226445
- topiary: topiary<700> PMID:21750678; topiary<1019> PMID:21750678
- truncated: truncated<1659> PMID:21750678; truncated<533> PMID:21750678
- trx: trx<JY16> PMID:10224264
- Tsc1: Tsc1<1149> PMID:21750678
- TSG101: TSG101<2> (embryonic stage) PMID:37992718; TSG101<1139> PMID:21750678; TSG101<942> PMID:21750678
- tyn: tyn<PG38> (larval stage) PMID:29518377; tyn<PG38> (embryonic stage) PMID:29518377
- uif: uif<2B7> PMID:19818339; uif<1> PMID:19818339; uif<1A15> PMID:19818339
- usp: usp<Δ148> (maternal effect) PMID:20093179
- vari: vari<MD109> PMID:18485238; vari<03953b> PMID:10887083
- verm: verm<KG07819> PMID:16431370
- Vha13: Vha13<cnj-356> PMID:21750678
- Vha26 (Vacuolar H[+]-ATPase 26kD subunit): Vha26<okg-696> PMID:21750678
- Vhl: Vhl<1> PMID:20516215; Vhl<1> (maternal effect) PMID:20516215
- vri (vrille): vri<2> (maternal effect) PMID:9258679; vri<5R8.4> (maternal effect) PMID:9258679; vri<5R5.24> (maternal effect) PMID:9258679; 5 more
- vvl: vvl<dfr-B1.57> PMID:9012536; vvl<dfr-E82> PMID:7828848; vvl<unspecified> PMID:20171201; 2 more
- wavy-lumens: wavy-lumens<894> PMID:21750678
- wg: wg<l-12> (heat sensitive) PMID:11003842; wg<l-12> PMID:15930099; wg<l-17> PMID:10433902; 1 more
- wkd (whacked): wkd<PC24> PMID:21750678; wkd<220> PMID:21750678
- wobbly-lumens: wobbly-lumens<BG13> PMID:21750678
- wts: wts<1483> PMID:21750678; wts<878> PMID:21750678; wts<338> PMID:21750678; 1 more
- wus: wus<G0162> (embryonic stage 17) PMID:21945316
- Zif: Zif<742> PMID:21750678

Further genes annotated to more specific terms (193):
babo Blimp-1 2L0439 X-40-2 aft Np gcm udt wun Mrtf Sec5 ems Ras85D ebi unpg twi fs(2)mel3 Hsp60C dl tor Sec61beta dmt 2L1506 X-86-9 2L1687
dome sel Polr2B Mmp2 sima ago lilli fs(1)K10 cv-c Delta mew hb ali Src64B Ser didum Abd-B tsl gbb cnk exp fj sano fand e
shrb Chc X-136-10 X-103-22 M6 enc Sec23 gl(2L)266-11 2L4771 garz tamo trk 2L0128 2L3191 Med Sar1 wal cact wash sli emc 2L0372 tll mod 2L3090
fs(2)mel7 Egfr Sec24CD mir-14 2L0028 Atpalpha Vps35 KdelR srp Duox dos E2f1 gl(2L)210-31 wb if shn Mipp1 gd nanos 2L0058 sgg sax spi Kr-h1 Hs2st
gammaCOP Myd88 wek scw tin grn X-72-7 2L3707 ru pasi1 2L3179 bcd comm eya Rab9 hkb jing Nmt barr sqh 2L2181 sdk InR deltaCOP Sap-r
dare chico thr 2L2769 Hs6st Taldo 14-3-3zeta Raf tnc 2L3910 dpp Btk tpr sqd PTPMT1 mys salm nst phyl shot 2L2676 cype 2L4333 heca ct
Rho1 mbo zih apt Gasp X-195-35 ttk flash-flood dap Ctr1A Girdin pll trh Mmp1 ush hop Sulf1 form3 wol ea Shc psq dpy Zpr1 S
sog seq 3R-66-38 cic zfh1 lin l(2)gl Tsf2 CrebA crp nkd 2L1693 apn 2L0196 gl(1)170-20 Sdc 2L3696 Abd-B::Dfd

Phenotype: larval tracheal system
Tracheal system of the late embryo or larva. The three larval instars retain the same basic pattern of the tracheal system, but with increasing complexity of branch trachea. It is composed of ten tracheal metameres.
Identifier: FBbt:00000185
Synonyms: embryonic/larval tracheal system
Parent terms: is a tracheal system; part of larva
Child terms with annotated genes: embryonic/larval tracheal section (190); embryonic/larval spiracle (106); larval tracheocyte (20); tracheal precursor cell (1); imaginal tracheal precursor (7); embryonic/larval peritracheal cell (1)
